Pathway: Phytanic Acid Peroxisomal Oxidation
Species: Mus musculus
Database: PathWhiz, Enrichment Map gene sets
Identifier: PW000041
Note: members projected from human orthologs

Genes (6):
- Hacl1 (2-hydroxyacyl-CoA lyase 1)
- Abcd1 (ATP-binding cassette, sub-family D member 1)
- Abcd2 (ATP-binding cassette, sub-family D member 2)
- Phyh (phytanoyl-CoA hydroxylase)
- Slc27a2 (solute carrier family 27 (fatty acid transporter), member 2)
- Aldh3a2 (aldehyde dehydrogenase family 3, subfamily A2)
